GO term: RNA transport
Species: Danio rerio
Database: Gene Ontology annotations
Description: The directed movement of RNA, ribonucleic acids, into, out of or within a cell, or between cells, by means of some agent such as a transporter or pore.
Identifier: GO:0050658
Parent terms: is a nucleic acid transport; is a establishment of RNA localization
Child terms with annotated genes: RNA import into nucleus (2); RNA export from nucleus (35); RNA import into mitochondrion (1); mRNA transport (33); snRNA transport (3); tRNA transport (3); miRNA transport (1)
Aspect: biological process
Evidence codes: IBA biological aspect of ancestor; ISS sequence or structural similarity

Genes annotated directly (2):
- ybx1 (Y box binding protein 1): involved in, ISS
- sidt2 (SID1 transmembrane family, member 2): involved in, IBA

Further genes annotated to more specific terms (41):
ddx39b, ran, zc3h11a, snupn, nup88, eny2, ddx39aa, tomm20b, eif4ea, thoc7, poldip3, iws1, irag2, nup93, pcid2, nup85, thoc1, mcm3ap, nxt2, nup107, pom121, nutf2, rae1, fxr1, si:dkey-17o15.2,
thoc2, thoc5, nxf1a, xpot, ncbp2, tprb, nup133, thoc6, nup214, nup188, nup98, tpra, gle1, slbp, nup153, nxf1b
